GO term: transferase activity, transferring alkyl or aryl (other than methyl) groups
Species: Pseudomonas aeruginosa PAO1
Database: Gene Ontology annotations
Description: Catalysis of the transfer of an alkyl or aryl (but not methyl) group from one compound (donor) to another (acceptor).
Identifier: GO:0016765
Synonyms: transferase activity, transferring alkyl or aryl groups, other than methyl groups
Parent terms: is a transferase activity
Child terms with annotated genes: 6,7-dimethyl-8-ribityllumazine synthase activity (1); 3-deoxy-7-phosphoheptulonate synthase activity (4); cystathionine gamma-synthase activity (1); cysteine synthase activity (6); dihydropteroate synthase activity (1); glutathione transferase activity (16); hydroxymethylbilane synthase activity (1); methionine adenosyltransferase activity (1); prenyltransferase activity (7); riboflavin synthase activity (1); spermidine synthase activity (2); thiamine-phosphate diphosphorylase activity (1); alkylglycerone-phosphate synthase activity (1); 3-deoxy-8-phosphooctulonate synthase activity (1); UDP-N-acetylglucosamine 1-carboxyvinyltransferase activity (1); corrinoid adenosyltransferase activity (2); quinolinate synthetase A activity (1); thermospermine synthase activity (2); tRNA-uridine aminocarboxypropyltransferase activity (2); nicotianamine synthase activity (1); tRNA dimethylallyltransferase activity (1)
Aspect: molecular function
Evidence codes: IEA electronic annotation

Genes annotated directly: enables, IEA (12):
cyoE2, metY, metZ, miaA, murA, nadA, PA0113, PA0774, PA1643, PA4399, ubiA, uppS

Further genes annotated to more specific terms (44):
cobO cysK cysM folP hemC ispA ispB kdsA maiA metK PA0118 PA0399 PA0400 PA0467 PA0473 PA1033 PA1061 PA1129 PA1185 PA1424 PA1466 PA1623 PA1655 PA1750 PA2104
PA2473 PA2610 PA2813 PA2821 PA2842 PA2843 PA2943 PA3026 PA3606 PA3844 PA4019 PA4401 PA4774 PA4836 phzC1 ribC ribE speE thiE
